Organism: Caenorhabditis elegans
Source: WormBase phenotype annotations

Genes whose perturbation gives this phenotype (5):
- amx-2 (monoamine oxidase): (allele) WBPaper00050796
- B0019.5: (allele) WBPaper00050796
- eat-2 (Neuronal acetylcholine receptor subunit eat-2): (allele) WBPaper00044984
- ham-3 (SWI/SNF chromatin-remodeling accessory subunit 1): (allele) WB:WBVar00090233
- hlh-3 (Helix-loop-helix protein 3): (allele) WBPaper00031977

Further genes annotated to more specific terms (11):
egl-46, cat-4, egl-44, basl-1, ptps-1, egl-5, W02B3.8, bas-1, ain-2, ham-2, grk-2

Phenotype: serotonin metabolism variant
Animals exhibit variations in any chemical reaction or pathway involving serotonin (5-hydroxytryptamine), a monoamine neurotransmitter, compared to control.
Identifier: WBPhenotype:0000222
Parent terms: is a neurotransmitter metabolism variant
Child terms with annotated genes: serotonin deficient (11)
